# regulation of protein metabolic process

Organism: Drosophila melanogaster
Source: Gene Ontology annotations
Aspect: biological process
Further genes annotated only to more specific terms: 357
Evidence codes: IEA electronic annotation

Any process that modulates the frequency, rate or extent of the chemical reactions and pathways involving a protein.

Genes annotated directly: involved in, IEA (6):
- Snx3 (Sorting nexin 3)
- mTor (mechanistic Target of rapamycin)
- Pink1 (PTEN-induced putative kinase 1)
- CG6345 (uncharacterized protein)
- ago (archipelago)
- Cul4 (Cullin 4)

Identifier: GO:0051246
Synonyms: regulation of protein metabolism
Parent terms: is a regulation of macromolecule metabolic process; is a regulation of primary metabolic process
Regulates: regulates protein metabolic process
Child terms with annotated genes: regulation of translation (179); regulation of proteolysis (39); regulation of protein modification process (52); regulation of protein catabolic process (106); positive regulation of protein metabolic process (156); negative regulation of protein metabolic process (142); regulation of amyloid precursor protein catabolic process (1); regulation of glycoprotein metabolic process (3); regulation of protein maturation (11)
